histone H3K14ub reader activity
Danio rerio, Gene Ontology annotations

A histone reader that recognizes a histone H3 ubiquitinated at lysine 14.

Identifier: GO:0140258
Synonyms: H3-K14ub reader activity
Parent terms: is a histone H3 reader activity
Aspect: molecular function
Evidence codes: ISS sequence or structural similarity

Genes annotated directly (1):
- suv39h1a (SUV39H1 histone lysine methyltransferase a): enables, ISS
